Phenotype: increased thyroid gland weight
Species: Rattus norvegicus
Database: Rat Genome Database, Mammalian Phenotype annotations
Description: higher than average weight of the thyroid gland
Identifier: MP:0020169
Parent terms: is a enlarged thyroid gland

Genes whose perturbation gives this phenotype (1):
- Nr1i2 (nuclear receptor subfamily 1, group I, member 2): PMID:29548889
